aminocarboxymuconate-semialdehyde decarboxylase activity
Rattus norvegicus, Gene Ontology annotations

Catalysis of the reaction: 2-amino-3-carboxymuconate 6-semialdehyde + H+ = 2-aminomuconate 6-semialdehyde + CO2.

Identifier: GO:0001760
Synonyms: ACMSD activity
Parent terms: is a carboxy-lyase activity
Aspect: molecular function
Evidence codes: IDA direct assay; ISO sequence orthology; ISS sequence or structural similarity

Genes annotated directly (1):
- Acmsd (aminocarboxymuconate semialdehyde decarboxylase): enables, IDA PMID:11802786; ISS; ISO

Shown not to apply (1):
- Acmsd : enables, ISO
